Gene signatures from one study
Organism: Homo sapiens
Source: MSigDB 2026.2.Hs, chemical and genetic perturbations

6 genes: DUSP1, HMOX1, JUN, HSPA1B, HSPB1, CRYAB
These are: Selected genes up-regulated in Rat1Ras cells (fibroblasts) which were transformed by expression of an oncogenic activated form of HRAS compared to the parental Rat1 cells. Source: Table 1. Study organism: Rattus norvegicus.
Set name: STANHILL_HRAS_TRANSFROMATION_UP

Publication: Stanhill A et al., PMID 16278678
Abstract: Heat shock proteins (Hsps) are overexpressed in many tumors, but are downregulated in some tumors. To check for a direct effect of Ha-Ras(val12) on HSP70 transcription, we transiently expressed the oncoprotein in Rat1 fibroblasts and monitored its effect on HSP70b promoter-driven reporter gene. We show that expression of Ha-Ras(val12) induced this promoter. Promoter analysis via systematic deletions and point mutations revealed that Ha-Ras(val12) induces HSP70b transcription via heat shock elements (HSEs). Also, Ha-Ras(val12) induction of HSE-mediated transcription was dramatically reduced in HSF1-/- cells. Yet, residual effect of Ha-Ras(val12) that was still measured in HSF1-/- cells suggests that some of the Ha-Ras(val12) effect is Hsf1-independent. When HSF1-/- cells, stably expressing Ha-Ras(val12), were grown on soft agar only small colonies were formed suggesting a role for heat shock factor 1 (Hsf1) in Ha-Ras(val12)-mediated transformation. Although Ha-ras(Val12) seems to be an inducer of HSP70's expression, we found that in Ha-ras(Val12-)transformed fibroblasts expression of this gene is suppressed. This suppression is correlated with higher sensitivity of Ha-ras(val12)-transformed cells to heat shock. We suggest that Ha-ras(Val12) is involved in Hsf1 activation, thereby inducing the cellular protective response. Cells that repress this response are perhaps those that acquire the capability to further proliferate and become transformed clones.
